Organism: Homo sapiens
Source: miEAA, miRPathDB Reactome mature

microRNAs (2):
- hsa-miR-4649-3p
- hsa-miR-615-3p

microRNA set: Nucleobase biosynthesis
